intestinal stem cell homeostasis (GO:0036335)
Homo sapiens, miEAA, GO Annotations indirect mature

microRNAs (47):
hsa-miR-6731-5p, hsa-miR-3127-3p, hsa-miR-5698, hsa-miR-519d-5p, hsa-miR-124-3p, hsa-miR-26b-5p, hsa-miR-561-3p, hsa-miR-3910, hsa-miR-4644, hsa-miR-5695, hsa-miR-515-5p, hsa-miR-6763-5p, hsa-miR-7111-5p, hsa-miR-6847-5p, hsa-miR-664a-5p, hsa-miR-328-3p, hsa-miR-519e-5p, hsa-miR-3613-3p, hsa-miR-506-3p, hsa-miR-6069, hsa-miR-4794, hsa-miR-939-5p, hsa-miR-6826-3p, hsa-miR-5011-3p, hsa-miR-1343-5p,
hsa-miR-4723-5p, hsa-miR-3679-3p, hsa-miR-4257, hsa-miR-4665-5p, hsa-miR-6756-3p, hsa-miR-98-5p, hsa-miR-4327, hsa-miR-6870-5p, hsa-miR-6825-5p, hsa-miR-874-5p, hsa-miR-8085, hsa-miR-4306, hsa-miR-3714, hsa-miR-185-5p, hsa-miR-3150a-3p, hsa-miR-198, hsa-miR-1275, hsa-miR-4525, hsa-let-7b-5p, hsa-miR-625-5p, hsa-miR-3175, hsa-miR-5010-5p
